# GOMF_UBIQUITIN_CONJUGATING_ENZYME_BINDING

Organism: Homo sapiens
Source: MSigDB 2026.2.Hs, GO molecular function

ubiquitin conjugating enzyme binding

Members (26):
- ANKIB1 (ankyrin repeat and IBR domain containing 1)
- ARIH1 (ariadne RBR E3 ubiquitin protein ligase 1)
- ARIH2 (ariadne RBR E3 ubiquitin protein ligase 2)
- AUP1 (AUP1 lipid droplet regulating VLDL assembly factor)
- FOXL2 (forkhead box L2)
- GRIK2 (glutamate ionotropic receptor kainate type subunit 2)
- MARCHF6 (membrane associated ring-CH-type finger 6)
- MARCHF7 (membrane associated ring-CH-type finger 7)
- PPARA (peroxisome proliferator activated receptor alpha)
- PRKN (parkin RBR E3 ubiquitin protein ligase)
- RNF125 (ring finger protein 125)
- RNF14 (ring finger protein 14)
- RNF144A (ring finger protein 144A)
- RNF144B (ring finger protein 144B)
- RNF180 (ring finger protein 180)
- RNF19A (ring finger protein 19A, RBR E3 ubiquitin protein ligase)
- RNF19B (ring finger protein 19B)
- RNF217 (ring finger protein 217)
- SIAH1 (siah E3 ubiquitin protein ligase 1)
- SIAH2 (siah E3 ubiquitin protein ligase 2)
- SIAH3 (siah E3 ubiquitin protein ligase family member 3)
- TOLLIP (toll interacting protein)
- TRAF6 (TNF receptor associated factor 6)
- TRIM72 (tripartite motif containing 72)
- UBE3D (ubiquitin protein ligase E3D)
- ZMYM2 (zinc finger MYM-type containing 2)

Exact source: GO:0031624
